# infantile hypercalcemia 2

Organism: Rattus norvegicus
Source: Rat Genome Database disease ontology annotations
Evidence codes: ISO sequence orthology

A hypercalcemia that has material basis in homozygous or compound heterozygous mutation in the SLC34A1 gene on chromosome 5q35.

Genes annotated directly (1):
- Slc34a1 (solute carrier family 34 member 1): ISO from OMIM; ISO from ClinVar PMID:16199547

Identifier: DOID:0061135
Synonyms: HCINF2; Hypercalcemia, Infantile, 2
Parent terms: is a autosomal recessive disease; is a inherited metabolic disorder; is a Infantile Hypercalcemia
